Phenotype: fermentative growth: increased rate (glucose | sucrose)
Species: Saccharomyces cerevisiae S288C
Database: Saccharomyces Genome Database phenotype annotations
Parent terms: is a fermentative growth: increased rate

Genes whose perturbation gives this phenotype (1):
- RIM15 (protein kinase RIM15): null, classical genetics, YP medium, 17.6% reduction in time PMID:23757382
